# protein serine/threonine phosphatase activity

Organism: Candida parapsilosis CDC317
Source: Gene Ontology annotations
Aspect: molecular function
Evidence codes: IEA electronic annotation

Catalysis of the reaction: protein serine phosphate + H2O = protein serine + phosphate, and protein threonine phosphate + H2O = protein threonine + phosphate.

Genes annotated directly (1):
- LTP1 (tyrosine protein phosphatase): enables, IEA

Further genes annotated to more specific terms (2):
CPAR2_807960, CMP1

Identifier: GO:0004722
Synonyms: serine/threonine specific protein phosphatase activity
Parent terms: is a phosphoprotein phosphatase activity
Child terms with annotated genes: calcium-dependent protein serine/threonine phosphatase activity (1); RNA polymerase II CTD heptapeptide repeat phosphatase activity (1)
